Organism: Rattus norvegicus
Source: Alliance of Genome Resources disease annotations
Evidence codes: IEA electronic annotation

Associated genes (1):
- Bcorl1 (BCL6 co-repressor-like 1): implicated via orthology, IEA based on BCORL1 (Hsa)

Disease: Shukla-Vernon syndrome
A syndrome characterized by global developmental delay, variably impaired intellectual development, variable dysmorphic features, and behavioral abnormalities, including autism spectrum disorder and ADHD that has material basis in hemizygous mutation in the BCORL1 gene on chromosome Xq26.1.
Identifier: DOID:0111841
Synonyms: BCORL1-RELATED CONDITION; SHUVER
Parent terms: is a X-linked recessive disease; is a syndrome; is a Neurodevelopmental Disorders
